FN-1501
Homo sapiens, Probes & Drugs

Targets (10):
- CCNA1 (cyclin A1): biochemical pActivity 8.61
- CCND1 (cyclin D1): biochemical pActivity 9.07
- CCNK (cyclin K): biochemical pActivity 6.73
- CDK12 (cyclin dependent kinase 12): biochemical pActivity 6.74
- CDK13 (cyclin dependent kinase 13): biochemical pActivity 6.73
- CDK2 (cyclin dependent kinase 2): inhibitor; biochemical pActivity 8.61
- CDK4 (cyclin dependent kinase 4): biochemical pActivity 9.07
- CDK6 (cyclin dependent kinase 6): inhibitor; biochemical pActivity 8.71
- FLT3 (fms related receptor tyrosine kinase 3): inhibitor; biochemical pActivity 9.17
- PIM2 (Pim-2 proto-oncogene, serine/threonine kinase): biochemical pActivity 5.69
